Organism: Drosophila melanogaster
Source: Alliance of Genome Resources curated wild-type expression

Genes expressed here (1):
- dsx (doublesex): (adult stage, in situ reporter) PMID:20454565

Further genes annotated to more specific terms (222):
nub, Esp, Hr39, CG15210, Listericin, CG31683, lncRNA:CR30121, Gar1, fit, Gasp, rush, kar, alpha-Est7, Sirup, RYBP, CG33998, Gbp2, p24-1, CG5639, Cyp304a1, CG30033, bai, pdgy, FASN1, Orp8,
l(2)08492, Had2, CYLD, Jhe, CG40485, InR, ppk8, hlk, whd, CG11147, Lpin, Pss, AkhR, CG14218, CG13185, Clk, CG42269, EcR, Fas1, spz5, Ccm3, Jhbp7, CG7695, Vago, Pde8,
CG31157, CG11275, Elovl7, alpha-Est10, Prx6c, Herc4, CG6126, CG13833, tim, frc, CG6321, Cyp4d21, MsrA, Gbp3, cwo, lncRNA:roX1, CG17562, crc, Gfat1, osy, CG10560, CG32512, daw, Rnp4F, PGRP-LA,
CG31810, alpha-Man-IIb, Lnk, Tsen15, p24-2, Yp1, arm, CG10621, yin, e, CG8389, per, CG40198, Ilp6, Cyt-b5, da, Lsd-1, b6, Vdup1, HisT, CG6432, to, Lgr3, Toll-6, Zw,
CG3631, CG31205, CG43394, smash, CG14712, Cpr100A, Atet, CG7149, Octbeta2R, CG8034, nsl1, CG31189, loj, Adck1, CG9308, Gbp1, Lk6, sug, l(2)01482, CG33110, kri, Pli, CG9458, Cyp313a4, CHKov2,
Dop1R1, CG5800, CG31344, Tep4, Hmgcr, CG4199, ppl, AstA-R2, TBC1D5, Mal-B1, RhoGAP93B, PGRP-LB, snz, Ctl1, piwi, Appl, Apoltp, Cyp6a21, Acer, CG1441, Desat1, CAH1, otk2, Fer1HCH, CG5846,
Ptp99A, bmm, CG14069, CecA2, CecA1, CG2065, egh, Gapvd1, KFase, otk, CG11409, apolpp, CG7079, Lsp2, Col4a1, CG17560, CG32694, CG40486, Ugt36D1, Def, Dll, sxe2, drpr, NPF, CG9377,
svp, slv, eloF, CG12517, scny, Acsl, vvl, bgm, sas, AhcyL2, foxo, CG13694, vri, Naglu, how, RpL39, Egfr, Drsl5, Lgr4, CG15629, CG6574, CG18609, Jhbp1, CG32984, NetB,
Cyp6a20, Cpr67B, CG7220, CG31974, Rrp5, CG7330, CecC, Tmem63, CG13937, CG32801, CG9459, CG14696, Sgp, Sol1, l(3)03773, Adh, cry, eca, Dop2R, CG42329, pippin, Act5C

Structure: adult adipose system
Adipose system of the adult.
Identifier: FBbt:00003208
Parent terms: is a adipose system; part of adult
Child terms with annotated genes: adult fat body (223)
